GO term: catecholamine biosynthetic process
Species: Xenopus tropicalis
Database: Gene Ontology annotations
Description: The chemical reactions and pathways resulting in the formation of any of a group of physiologically important biogenic amines that possess a catechol (3,4-dihydroxyphenyl) nucleus and are derivatives of 3,4-dihydroxyphenylethylamine.
Identifier: GO:0042423
Synonyms: catecholamine anabolism; catecholamine biosynthesis; catecholamine formation; catecholamine synthesis
Parent terms: is a catecholamine metabolic process; is a catechol-containing compound biosynthetic process; is a biogenic amine biosynthetic process
Child terms with annotated genes: dopamine biosynthetic process (3); epinephrine biosynthetic process (2); norepinephrine biosynthetic process (3)
Aspect: biological process
Evidence codes: IEA electronic annotation

Genes annotated directly (1):
- th (tyrosine hydroxylase): acts upstream of or within, IEA

Further genes annotated to more specific terms (3):
th2 dbh fbxw8
